# Sertoli cell barrier remodeling

Organism: Mus musculus
Source: Gene Ontology annotations
Aspect: biological process
Evidence codes: IEA electronic annotation; ISO sequence orthology

The tissue remodeling process by which the Sertoli cell barrier is temporarily disrupted and reorganized to accommodate the transit of preleptotene spermatocytes at stage VIII of the epithelial cycle.

Genes annotated directly (2):
- Actr3 (ARP3 actin-related protein 3): involved in, IEA
- Abcb1b (ATP-binding cassette, sub-family B member 1B): involved in, ISO

Identifier: GO:0061843
Synonyms: restructuring of SCB; SCB remodeling; Sertoli cell barrier remodelling; Sertoli cell barrier restructuring
Parent terms: is a tissue remodeling
